Organism: Mus musculus
Source: Gene Ontology annotations
Aspect: biological process
Evidence codes: IBA biological aspect of ancestor; IEA electronic annotation; IMP mutant phenotype; ISO sequence orthology; TAS traceable author statement

Genes annotated directly (16):
- Actc1: acts upstream of or within, IMP PMID:14605248
- Angpt1 (angiopoietin 1): involved in, TAS PMID:20299672
- Ankrd1 (ankyrin repeat domain 1): involved in, IEA; ISO
- Bmp2 (bone morphogenetic protein 2): acts upstream of or within, IMP PMID:16314491
- Egln1 (egl-9 family hypoxia-inducible factor 1): acts upstream of or within, IMP PMID:16966370
- Epo (erythropoietin): involved in, TAS PMID:20299672
- Epor (erythropoietin receptor): involved in, TAS PMID:20299672
- Mylk2 (myosin, light polypeptide kinase 2, skeletal muscle): involved in, IBA; IEA; ISO
- Nkx2-5 (NK2 homeobox 5): involved in, IMP PMID:21640717; IEA; ISO
- Notch1 (notch 1): involved in, IMP PMID:20007915
- Tbx20 (T-box 20): involved in, IMP PMID:15843409
- Tcap (titin-cap): involved in, IBA; IEA; ISO
- Ttn (titin): acts upstream of or within, IMP PMID:17360664 | involved in, IEA; ISO
- Xirp2 (xin actin-binding repeat containing 2): acts upstream of or within, IMP PMID:20360251
- Zfpm1 (zinc finger protein, multitype 1): involved in, IMP PMID:14614148
- Zfpm2 (zinc finger protein, multitype 2): involved in, TAS PMID:14614148; IEA

Further genes annotated to more specific terms (56):
Bcl2l13, Bmp10, Bmpr1a, Ccm2l, Chd7, Col11a1, Ctnnb1, Dll4, Dsp, Ednra, Eng, Fgfr2, Fkbp1a, Foxc1, Foxc2, Foxh1, Hand1, Heg1, Hey1, Hey2, Isl1, Klk1b1, Lrp2, Ly6e, Med1,
Mybpc3, Myh6, Myh7, Myl2, Myl3, Naglu, Nog, Nrg1, Pitx2, Pkp2, Pou4f1, Prox1, Ptcd2, Rbpj, Rxra, Ryr2, S1pr1, Sirt6, Smad4, Smad7, Tgfb1, Tgfb2, Tgfbr1, Tgfbr3, Tnnc1,
Tnni1, Tnni3, Tnnt2, Tpm1, Ube4b, Wnt2

GO term: cardiac muscle tissue morphogenesis
The process in which the anatomical structures of cardiac muscle tissue are generated and organized.
Identifier: GO:0055008
Synonyms: heart muscle morphogenesis
Parent terms: is a muscle tissue morphogenesis; part of heart morphogenesis; part of cardiac muscle tissue development
Child terms with annotated genes: cardiac muscle tissue growth involved in heart morphogenesis (2); atrial cardiac muscle tissue morphogenesis (8); ventricular cardiac muscle tissue morphogenesis (57)
